Organism: Homo sapiens
Source: DISEASES (Jensen lab), knowledge channel; confidence from 1 to 5

Genes annotated directly (2):
- XPA (XPA, DNA damage recognition and repair factor): confidence 5, MedlinePlus | confidence 4, UniProtKB-KW
- POLH (DNA polymerase eta): confidence 5, MedlinePlus | confidence 4, UniProtKB-KW

Genes annotated directly: confidence 5, MedlinePlus (7):
DDB2, ERCC1, ERCC2, ERCC3, ERCC4, ERCC5, XPC

Term: ICD10:Q821
